H3K4me2 fibroblast of dermis hg19
Homo sapiens, Enrichr library ENCODE Histone Modifications 2015

Set type: genes marked by a histone modification in a cell type, from ChIP-seq
Resource: http://genome.ucsc.edu/ENCODE/downloads.html

Genes (2000):
ABAT, ABCA6, ABCA9, ABCD2, ABCF2, ABCG1, ABCG2, ABCG4, ABHD1, ABHD12B, ACAN, ACAT2, ACOT11, ACOT12, ACOT8, ACOX1, ACSS2, ACTRT3, ADAM17, ADAM23, ADAM5, ADAMTS17, ADAT3, ADGB, ADGRF2P,
ADGRG6, ADGRV1, ADK, ADORA1, ADORA2A-AS1, ADPRM, AFG3L1P, AFMID, AGBL4, AHCTF1, AHI1, AHI1-DT, AHSA1, AIFM1, AIFM3, AK9, AKAIN1, AKAP10, AKAP5, AKAP7, AKIRIN2-AS1, AKR1B15, AKR1C3, AKR1C4, AKR1C8,
ALCAM, ALDH1A1, ALDH3A1, ALDOC, ALG10B, ALG11, ALG8, ALKAL1, ALKAL2, ALKBH6, ALOX12, ALPK2, ALPL, AMER2, AMIGO1, AMN1, AMOT, AMZ2P1, ANAPC1, ANAPC16, ANAPC2, ANKDD1A, ANKIB1, ANKRA2, ANKRD18DP,
ANKRD20A5P, ANKRD31, ANKRD39, ANKRD40, ANKRD55, ANKRD63, ANKS3, ANO3, ANO5, ANOS1, AOX1, AP1B1, AP3B2, APEX2, APOBEC3B, APOBEC3D, APOD, APOM, APOOL, AQP3, AQP5, ARFGEF3, ARHGAP11B, ARHGAP26, ARHGAP45,
ARL11, ARL15, ARL2, ARL2-SNX15, ARMC2, ARMC3, ARMC7, ARSA, ARVCF, ARX, ASAH2B, ASB16, ASB4, ASB7, ASXL3, ATAD3A, ATF6, ATG10, ATG3, ATOSA, ATP1A3, ATP23, ATP5MC1, ATP6V0A1, ATP8A2,
ATP8B4, ATP8B5P, AUNIP, B3GALT5-AS1, B3GNT4, B3GNT7, B9D2, BAG1, BAIAP3, BANF1, BATF3, BBS5, BCAM, BCAS2, BCAS3, BCCIP, BCKDHA, BCL2A1, BCO1, BCO2, BCRP2, BCS1L, BHLHE22, BICRAL, BLM,
BLTP2, BMP3, BMP8B, BMPR1B, BNC1, BOLA3, BORA, BORCS8, BORCS8-MEF2B, BPHL, BPNT1, BSDC1, BSN-DT, BTBD9, BTN3A1, C10orf105, C10orf95, C11ORF48, C11orf52, C11orf65, C12orf42, C12orf56, C14orf119, C16orf86, C17orf100,
C18ORF21, C18orf54, C19orf44, C19orf73, C1orf115, C1orf54, C1QL4, C1QTNF6, C22orf23, C3AR1, C3orf62, C4orf33, C4orf36, C4orf51, C9orf85, CA11, CA5B, CABCOCO1, CACNA1D, CACNA2D3, CACNB2, CALB2, CALCRL, CAMK1G, CAMK2N2,
CAMTA1, CAMTA2, CAPN10, CAPN15, CAPS2, CARD10, CARMIL3, CARS1, CASKIN1, CASP8, CASS4, CASTOR1, CATSPERE, CATSPERT, CATSPERZ, CBY1, CCDC102A, CCDC121, CCDC124, CCDC127, CCDC13, CCDC134, CCDC137, CCDC138, CCDC160,
CCDC169, CCDC169-SOHLH2, CCDC171, CCDC18, CCDC181, CCDC184, CCDC198, CCDC57, CCDC59, CCDC6, CCDC63, CCDC68, CCDC74B, CCDC81, CCDC83, CCDC97, CCNA1, CCNE2, CCNK, CCS, CCT6A, CCT7, CD36, CD40, CD8A,
CDC123, CDC26, CDC42BPB, CDC42BPG, CDC6, CDCA5, CDH10, CDH15, CDH18, CDHR1, CDHR4, CDK11A, CDK11B, CDK5R1, CDK5R2, CDT1, CDYL2, CENATAC, CENPH, CENPK, CENPQ, CEP104, CEP131, CEP162, CEP250,
CEP43, CEP72, CEP76, CEP78, CEP83, CES1, CFAP100, CFAP119, CFAP144, CFAP161, CFAP210, CFAP221, CFAP251, CFAP263, CFAP44, CFAP45, CFAP46, CFAP65, CFAP68, CFAP70, CFAP73, CFAP91, CFAP92, CFAP95, CGN,
CHAC1, CHAD, CHCHD10, CHCHD6, CHERP, CHFR, CHMP4C, CHMP5, CHRAC1, CHRDL1, CHRDL2, CHRM2, CHST13, CHST6, CIB2, CIDEA, CIMAP3, CIMIP2C, CITED1, CLBA1, CLDN4, CLMN, CLOCK, CLP1, CLPSL2,
CLPTM1L, CLSTN3, CLXN, CMKLR2, CMPK1, CMPK2, CNOT6L, CNTNAP2, CNTROB, COL25A1, COL4A6, COPE, COPG1, COPG2, COPS6, COPZ1, CORO1A, COX15, COX4I2, COX7A2, COXFA4L2, COXFA4L3, CPE, CPNE7, CPNE8,
CPSF2, CPT1B, CR1L, CRACR2A, CRAT, CREB5, CREG1, CREG2, CRELD2, CRIP3, CRPPA, CRYBA1, CRYL1, CSRNP3, CST6, CSTF2, CTH, CTNNA3, CTNNBIP1, CTNS, CTSH, CTU2, CXCR4, CYB561, CYB561D2,
CYB5B, CYP2J2, CYRIA, DACH2, DAND5, DAPK3, DAW1, DCDC1, DCHS1, DDX11L2, DDX42, DDX51, DDX54, DDX59, DDX60, DEF6, DELE1, DENND2C, DENND6B, DEPDC5, DET1, DFFB, DGAT2, DGKI, DHDH,
DHODH, DHRS1, DHRS4L2, DHX29, DHX57, DIRAS2, DIRC3, DISC2, DISP2, DISP3, DKFZP566F0947, DKK4, DLL4, DMAC2L, DMKN, DMPK, DMRT2, DNAAF3, DNAAF8, DNAH12, DNAH6, DNAH7, DNAH8, DNAI3, DNAJB2,
DNAJB9, DNAJC24, DNALI1, DNER, DNHD1, DNMT3A, DOC2A, DOCK2, DOCK8, DPH3, DPY30, DPYSL4, DPYSL5, DRC11, DRC12, DRC5, DRC9, DRD4, DRP2, DSN1, DTX3, DTX3L, DTYMK, DUSP18, DYDC1,
DYDC2, DYNLRB1, DYNLRB2, DYNLT5, DYRK3, DZANK1, E2F8, ECD, ECHS1, ECT2, EDEM2, EEF1B2, EEF2, EFCAB10, EFCAB12, EFCAB13, EFNA4, EGF, EGFEM1P, EGLN3, EGOT, EGR4, EHHADH, EIF1AD, EIF3J,
EIF3L, ELFN2, ELOF1, ELOVL3, EMBP1, EMC3, EMC4, EMC7, EML5, EMSY, EMX2, ENHO, ENO4, ENTPD3, ENTPD3-AS1, ENTR1, ENY2, EPB41L4A, EPHA4, EPHX2, EPHX3, EPHX4, ERAL1, ERCC1, ERCC6,
ERCC6L2-AS1, ERG28, ERICH3, ERICH6, ERICH6B, ERMAP, ESRRA, ETFRF1, ETS1, EXTL1, F5, FA2H, FADS6, FAF2, FAHD2B, FAIM2, FAM120A2P, FAM131B, FAM13B, FAM149A, FAM149B1, FAM161B, FAM167B, FAM174B, FAM180B,
FAM184B, FAM216A, FAM221B, FAM222A, FAM229B, FAM241B, FAM24B, FAM24B-CUZD1, FAM3A, FAM47E-STBD1, FAM50B, FAM81A, FAM86EP, FAM90A1, FANCA, FANCM, FAU, FAXC, FBF1, FBH1, FBXL6, FBXL9P, FBXO4, FBXO45, FBXO47,
FBXO48, FCHO1, FCSK, FDXR, FER1L5, FEZF2, FGD3, FGF14-IT1, FGF19, FGFBP2, FGFR4, FGGY, FGL2, FHIT, FIG4, FILIP1, FKBP15, FLJ30679, FLJ35024, FLT3, FLYWCH2, FMO4, FN3K, FOXA1, FOXL2NB,
FOXM1, FOXO4, FRA10AC1, FREM2, FRMD8, FRRS1L, FRZB, FTH1, FUCA1, FUZ, FXYD6-FXYD2, FZD5, FZD9, GABARAPL2, GABRQ, GADL1, GAL, GALNS, GALNT6, GAN, GATC, GBP1P1, GBX1, GCC1, GCC2,
GCOM1, GDF7, GEMIN8, GFOD2, GFUS, GGACT, GGPS1, GGT1, GIN1, GIPC1, GJC1, GJC3, GLB1L3, GLI4, GLOD4, GLRA2, GLRX, GLUD2, GMDS, GNA14, GNAO1-AS1, GNAZ, GNMT, GNPTG, GOLGA2,
GOT1, GPAM, GPATCH11, GPATCH4, GPC2, GPC5, GPHRB, GPR107, GPR162, GPR27, GPR3, GPR39, GPR75, GPR75-ASB3, GPR83, GPRC5C, GPRIN3, GPS1, GPT2, GPX4, GRAMD2A, GREM1, GRIN1, GRM3, GSDMC,
GSTM2, GSTM4, GSTM5, GTF2F1, GTPBP10, GTPBP4, GUCY1A2, GUSBP5, GYG2, H2AC14, H2AC25, H2BC21, H2BC8, H2BC9, H4C3, H6PD, HACD2, HACL1, HADHA, HADHB, HARS2, HAUS5, HBD, HBP1, HCN1,
HDAC11, HDAC3, HDAC6, HDAC9, HDHD3, HECW2, HELQ, HERC3, HES4, HES6, HIC1, HMGCLL1, HMSD, HNRNPA1L2, HOGA1, HORMAD2, HOXD1, HPSE, HR, HRH1, HSD17B14, HSPA4, HSPA6, HSPA7, HSPB9,
HTR1D, HTR1E, HYAL3, HYI, HYKK, ICOSLG, IDH3B, IDO1, IER3IP1, IFNLR1, IFT172, IFT22, IFT27, IFT52, IFT70B, IGF2BP1, IGF2BP3, IGFBP7, IGFBPL1, IHO1, IKBKB, IKZF2, IL12RB1, IL1B, ILF2,
INAFM1, INO80, INPP5F, INPP5J, INSR, INSYN2A, INTS15, IPMK, IRAK4, IRF2BP1, IRF2BPL, IRF6, IRGQ, IRS4, ISM2, ITGA10, ITPKA, IZUMO1, JCHAIN, JMJD1C, JOSD2, JPH1, JRKL, JUNB, KANK1,
KATNAL2, KBTBD3, KBTBD4, KCNA4, KCNAB2, KCNB2, KCNE5, KCNF1, KCNG1, KCNJ18, KCNK5, KCNN2, KCNN4, KCNS1, KCNS2, KCNT1, KCTD13, KCTD15, KCTD19, KCTD5, KCTD8, KDR, KIAA0319, KIAA0753, KIF17,
KIF24, KIF5C, KIF6, KIRREL2, KLC4, KLHDC1, KLHDC9, KLHL17, KLHL18, KLHL30, KLHL32, KLHL4, KLHL41, KLRG2, KPTN, KRABD1, KRABD3, KREMEN2, KRIT1, KRT7, KRT80, KRTAP1-1, LAMC3, LDAH, LDHC,
LHFPL1, LHFPL5, LHX6, LIFR, LIMD2, LIMK2, LIN28B, LIN52, LINC00028, LINC00336, LINC01530, LINC02872, LIPH, LIPT1, LMNTD1, LMO3, LOC100128071, LOC100128191, LOC100128398, LOC100129662, LOC100130093, LOC100130950, LOC100130987, LOC100131320, LOC100131366,
LOC100132526, LOC100132707, LOC100133957, LOC100190938, LOC100216001, LOC100271836, LOC100287944, LOC100288069, LOC100292680, LOC100379224, LOC100499227, LOC100505681, LOC100505894, LOC100506013, LOC100506033, LOC100506178, LOC100506409, LOC100506874, LOC100506895, LOC100506930, LOC100506994, LOC100507127, LOC100507173, LOC100507300, LOC100507462,
LOC100507466, LOC100507495, LOC100507589, LOC100631378, LOC100652759, LOC144486, LOC157381, LOC254128, LOC257358, LOC283143, LOC283194, LOC283481, LOC283683, LOC284648, LOC284751, LOC284798, LOC285441, LOC285540, LOC286189, LOC339524, LOC340357, LOC389458, LOC389765, LOC392232, LOC399815,
LOC400456, LOC400752, LOC401397, LOC439949, LOC440288, LOC441242, LOC442421, LOC641298, LOC643037, LOC643650, LOC643770, LOC644554, LOC646324, LOC646762, LOC728024, LOC728084, LOC728323, LOC728554, LOC728739, LOC728743, LOC728819, LOC729156, LOC729176, LOC729852, LOC730101,
LOC80054, LOC91149, LOC91450, LPAR2, LPAR5, LPCAT3, LPCAT4, LPIN3, LRFN3, LRGUK, LRRC34, LRRC37A3, LRRC71, LRRC8B, LRRTM3, LRWD1, LSM7, LTBP1, LTBP3, LUZP2, LY6K, LY86, LYAR, LYPD5, LYPD6B,
LYRM2, LYRM4, LYRM7, LYSET, LYSMD1, MAB21L1, MAN2C1, MANEAL, MANSC1, MAOB, MAP3K10, MAP3K12, MAP3K13, MAP3K9, MAP4K2, MAPK9, MAPKAPK5, MARF1, MARK2P9, MATCAP1, MATK, MATN3, MAU2, MC4R, MCIDAS,
MCM10, MCM8, MCMDC2, MCRS1, MCTP1, MDP1, MED11, MED16, MED7, MEF2B, MEGF10, MEOX1, METTL26, METTL27, MFN1, MFSD2B, MFSD6, MGAT4A, MGC12916, MGC14436, MGMT, MGP, MIA3, MICAL1, MIIP,
MIMS1, MIOS, MIPOL1, MIR137, MIR1470, MIR1537, MIR155, MIR190A, MIR210HG, MIR212, MIR218-1, MIR30D, MIR3128, MIR3178, MIR3185, MIR3621, MIR3656, MIR378D2, MIR3936HG, MIR425, MIR4279, MIR4479, MIR4497, MIR4645, MIR4733,
MIR4783, MIR4787, MIR484, MIR548AD, MIR583, MIR585, MIR589, MIR596, MIR648, MIR760, MIR802, MIR933, MIR935, MIR942, MIRLET7A2, MIS18A, MITD1, MKKS, MKRN2, MLF1, MMAA, MMACHC, MMP10, MMP28, MMP3,
MMP7, MMUT, MNS1, MOAP1, MORN2, MPP3, MPV17L2, MPZL3, MRGPRE, MRM3, MROCKI, MRPL2, MRPL20, MRPL30, MRPL38, MRPL39, MRPL43, MRPL45, MRPL46, MRPL47, MRPL49, MRPL55, MRPL58, MRPS11, MRPS12,
MRPS16, MRPS18C, MRPS2, MRPS21, MRPS27, MSANTD2, MSL3B, MST1R, MT1F, MT1G, MT1L, MT2A, MTARC1, MTFR2, MTG2, MTHFD2L, MTHFSD, MTIF2, MTOR, MUSTN1, MVB12A, MVK, MX2, MYCBP, MYCBP2,
MYO1D, MYOM2, MYOZ2, MYRF, MYRIP, MYZAP, MZT1, N4BP3, NAA15, NAA80, NACC1, NADSYN1, NALCN, NAPRT, NCAM2, NCCRP1, NCLN, NCOA7, NDE1, NDN, NDST4, NDUFA11, NDUFAF8, NDUFB9, NDUFS1,
NDUFS3, NDUFV3, NECAP1, NECTIN1, NEGR1, NELFB, NEMF, NEMP1, NEMP2, NEO1, NEURL3, NEUROG2, NFKBIB, NGDN, NHLRC4, NHSL2, NICN1, NICOL1, NIPA1, NIPAL1, NIPAL3, NKAPL, NKD1, NKRF, NKX2-3,
NLN, NMBR, NME5, NMNAT1, NMT1, NMU, NMUR1, NOL3, NOL4, NOP2, NOP9, NOS1AP, NPB, NPC2, NPHP1, NPHP4, NPM2, NR1H2, NR2C2, NR4A3, NRARP, NREP, NRF1, NRG1, NRG4,
NRIP2, NRN1L, NRROS, NSMCE1, NT5DC2, NTN3, NTRK1, NTS, NUB1, NUDT16, NUDT17, NUGGC, NUP155, NUP93, NYAP1, OASL, OBI1, ODC1, OGDHL, OGN, OPHN1, OPLAH, ORC1, OSBPL7, OSCP1,
OSR1, OTUB2, OTULINL, OXGR1, OXLD1, P2RY14, P3H4, P4HA3, P4HB, PABPC3, PACSIN1, PADI2, PAF1, PAIP2B, PAK1IP1, PAK6-AS1, PALLD, PALM2AKAP2, PAN2, PAPSS2, PARD3B, PARK7, PAX5, PAXIP1, PBLD,
PBXIP1, PCDH1, PCDH15, PCDHA3, PCDHB1, PCDHB14, PCDHB3, PCDHGA3, PCDHGA4, PCDHGA6, PCDHGA9, PCDHGB1, PCDHGB2, PCDHGB3, PCDHGB5, PCDHGB6, PCED1A, PCIF1, PCSK6, PDE8B, PDIA3P1, PDLIM3, PDX1, PDZK1IP1, PEAK3,
PECR, PEMT, PEX1, PEX11G, PEX39, PEX5L, PEX7, PF4, PFKM, PGGHG, PGM2, PGM5, PGRMC2, PHACTR3, PHAF1, PHB1, PHOSPHO1, PHOSPHO2, PHOSPHO2-KLHL23, PHPT1, PHYHD1, PIGA, PIGU, PIGX, PIK3AP1,
PIK3R2, PIMREG, PIP5K1B, PIPOX, PKHD1L1, PKP1, PLA2G4C, PLAAT5, PLCB1, PLCD4, PLCE1, PLCL1, PLCXD1, PLEK2, PLEKHA6, PLEKHG1, PLEKHG5, PLGRKT, PLLP, PLOD1, PLOD2, PLPPR1, PLPPR5, PLS1, PM20D1,
PMPCA, PMS1, PMS2P1, PNMA2, PNMA8A, PNO1, POLA1, POLDIP3, POLQ, POLR1C, POLR1H, POLR2B, POLR2F, POLR2I, POLR2K, POLR3F, POLR3K, POLRMT, POM121, POMP, POP4, PORCN, POU2AF3, PPCS, PPFIBP1,
PPIL3, PPM1J, PPM1M, PPOX, PPP1R13B, PPP1R14C, PPP1R2C, PPP2R2C, PPP2R3B, PRCD, PRDM10-DT, PRDX5, PRELID1, PREX2, PRKAA2, PRKAB1, PRKACA, PRKACB, PRKCH, PRMT5, PRNP, PRORP, PROX1, PRPF31, PRPF38A,
PRPF4, PRR29, PRRG4, PRSS30P, PSMA3-AS1, PSMC4, PSMC5, PSMD13, PSMD5, PTCD2, PTCH2, PTCHD1, PTENP1, PTER, PTPA, PTPN22, PTPRD, PTPRVP, PTRH2, PUS3, PWWP2B, PXDNL, PXYLP1, PYCR1, QARS,
QPCT, QPCTL, QRSL1, QSER1, QSOX1, QTGAL, QTRT2, R3HDM1, RAB15, RAB1B, RAB22A, RAB24, RAB27A, RAB3IL1, RAB5B, RABEP2, RABEPK, RABGGTA, RAC3, RAD18, RAD51AP1, RAD51AP2, RAD51D, RAD9A, RALYL,
RAMAC, RAMP2, RANBP1, RAP1GAP, RASA4, RASL11B, RASSF6, RAVER1, RAVER2, RAX, RBIS, RBKS, RBM18, RBM34, RBM42, RBP4, RCN1, RDH10, RDH13, RDM1, RELA, REM2, RERG, RETREG3, RFWD3,
RFX7, RGS22, RHBDF2, RHBDL2, RHCG, RHNO1, RHOBTB1, RHOT1, RHPN1-AS1, RIIAD1, RIN2, RIPK2, RIPPLY3, RLN2, RNASE8, RNASET2, RND1, RNF103-CHMP3, RNF157, RNF166, RNF167, RNF20, RNF207, RNF212, RNF217-AS1,
RNF25, RNF43, RNGTT, RNLS, RNMT, RNU11, RNU4ATAC, RNU6ATAC, RO60, ROCK1P1, ROPN1L, RPA1, RPAP1, RPAP3, RPF2, RPP25L, RPS21, RPS5, RPS6KA2, RPS6KB1, RPUSD1, RPUSD4, RRP7BP, RRP9, RSAD2,
RSPH1, RSPH4A, RTL3, RTN1, RTN4RL1, RTTN, RUNX1, RUNX2, RWDD4, RXFP1, RXRG, SACK1H, SAMD12, SAMM50, SANBR, SARS2, SATB2, SAXO6, SBDSP1, SBSN, SCAMP2, SCAMP4, SCARA5, SCARNA20, SCARNA9L,
SCFD1, SCG3, SCIN, SCLT1, SCN3A, SCN3B, SCN5A, SCN9A, SCNM1, SCO1, SCRIB, SCUBE2, SDF2, SDHA, SDHAP1, SDHAP3, SDHD, SDR42E1, SDSL, SEC14L5, SEC24C, SEC61B, SELENOF, SEMA3G, SEMA5B,
SENP1, SENP2, SEPHS1, SEPTIN2, SEPTIN3, SERGEF, SERHL2, SERINC5, SF3B6, SFRP4, SFTA1P, SFTPB, SGCG, SGMS1, SGSH, SGSM1, SH2B1, SH3BGRL2, SH3BP1, SH3GL2, SH3RF2, SH3TC1, SHARPIN, SHC3, SHC4,
SHH, SIM1, SIRAL1, SIRT5, SKA3, SLC12A9, SLC16A10, SLC16A12, SLC16A13, SLC18B1, SLC19A1, SLC19A3, SLC22A4, SLC25A10, SLC25A19, SLC25A21, SLC25A23, SLC25A27, SLC25A29, SLC25A33, SLC25A48, SLC26A11, SLC26A6, SLC26A7, SLC26A8,
SLC29A1, SLC2A13, SLC2A14, SLC30A1, SLC30A6, SLC33A2, SLC35A4, SLC35F1, SLC38A12, SLC38A4, SLC38A6, SLC40A1, SLC43A2, SLC44A3, SLC4A11, SLC4A7, SLC52A1, SLC52A2, SLC66A1LP, SLC66A3, SLC68A1, SLC75A1, SLC7A2, SLC7A3, SLC7A4,
SLC7A7, SLCO1C1, SLEAR, SLFN12, SLIRP, SLMAP, SMG7-AS1, SMIM10L2A, SMIM26, SMIM8, SMYD5, SNAI2, SNCAIP, SNCB, SNORA21, SNORA50C, SNORD21, SNORD26, SNORD4A, SNORD50B, SNORD54, SNORD58C, SNORD59A, SNORD60, SNRNP200,
SNRNP25, SNX10, SOD3, SON, SOSTDC1, SP110, SP2, SPAG5, SPAST, SPATA4, SPATC1L, SPATS2L, SPCS1, SPDYA, SPECC1, SPHK1, SPINT2, SPIRE2, SPMIP4, SPOCD1, SPP1, SPPL2B, SPRY3, SPRYD3, SPSB4,
SRD5A1, SRGN, SRI, SRM, SRP14, SRPRA, SSBP3, SSMEM1, SSNA1, SSU72, ST6GALNAC3, ST8SIA6, STK11IP, STK26, STK32B, STK32C, STK36, STK40, STPG2, STRA13, STRBP, STX4, SUGT1P1, SULT1B1, SUOX,
SUPT3H, SUPT4H1, SUPT5H, SUPT6H, SURF1, SURF2, SUSD3, SUSD4, SUV39H2, SV2C, SVOP, SYCE2, SYCP2L, SYF2, SYN1, SYNGAP1, SYNPO, SYT14, SYT2, SYT6, TAC1, TACR3, TADA3, TAF12, TAF13,
TAF2, TAF6, TAF6L, TATDN1, TBC1D1, TBC1D30, TBL3, TBX20, TCEANC, TEAD2, TECPR1, TEDC2, TEKT3, TESC, TESMIN, TFAM, TFAP2A, TFAP2E, TFB1M, TGIF1, TGM2, THAP4, THAP5, THAP7, THAP8,
THEM6, THOC5, THSD1P1, THYN1, TIGD7, TIMELESS, TIMM10B, TIMM17A, TIMM29, TIMM8B, TK1, TLCD3A, TLE5, TLX2, TM6SF1, TM9SF1, TMCO4, TMED4, TMED5, TMEM108, TMEM116, TMEM117, TMEM121B, TMEM128, TMEM138,
TMEM143, TMEM145, TMEM147, TMEM161B, TMEM169, TMEM183A, TMEM183BP, TMEM208, TMEM220, TMEM221, TMEM232, TMEM250, TMEM272, TMEM37, TMEM45A, TMEM52, TMEM54, TMEM59L, TMEM60, TMEM67, TMEM72-AS1, TMEM80, TMEM86A, TMEM87A, TMSB4X,
TMUB2, TMX2, TMX2-CTNND1, TNFAIP1, TNFRSF17, TNFRSF18, TNFRSF8, TNFSF18, TNK1, TNRC6B, TOB2P1, TOMM20L, TOMM5, TONSL, TOP6BL, TOR4A, TPGS1, TPH2, TPPP, TPR, TRABD2A, TRAPPC1, TRAPPC11, TRAPPC2B, TRAPPC2L,
TRIAP1, TRIM23, TRIM45, TRIM54, TRIM66, TRMO, TRMT13, TRMT6, TROAP, TRPV4, TSC1, TSC2, TSC22D4, TSEN34, TSEN54, TSG101, TSHR, TSLIG1, TSNARE1, TSPAN10, TSPAN15, TSPAN33, TSR3, TSSK3, TST,
TTC13, TTC22, TTC23L, TTC27, TTC9, TTF2, TTLL13, TTLL5, TTLL6, TTPA, TUBA1B, TUBA8, TUBB2A, TUBB3, TUBD1, TUBG1, TUFM, TUT1, TUT4, TWNK, TXNDC16, TYK2, TYMSOS, UBE2D4, UBE2V2,
UBE3C, UBL5, UBXN2A, UCHL3, UCN2, UFD1, ULBP2, UNC5D, UNK, UQCC3, UQCR11, URGCP, USE1, USP18, USP2, USP34, USP4, USP49, USP51, UTP15, VAMP2, VAV2, VEGFD, VMP1, VPS13B,
VPS16, VPS33A, VPS45, VPS53, VPS54, VRK3, VSTM2L, VTI1A, VTRNA1-1, VTRNA1-3, VTRNA2-1, VWA1, VWA3B, WASF2, WASHC2EP, WDFY3-AS2, WDR17, WDR45, WDR54, WDR5B, WDR62, WDR77, WDR89, WDR90, WFDC10A,
WNK4, WNT1, WSB2, WSCD1, XAB2, XK, XPNPEP2, XRCC3, YIPF1, YIPF2, YIPF3, YPEL2, ZBBX, ZBED3, ZBTB20, ZBTB26, ZBTB49, ZBTB8B, ZC3H12D, ZDHHC1, ZFAT, ZFP28, ZFP3, ZFP37, ZFPL1,
ZFPM2, ZIK1, ZKSCAN2, ZKSCAN8, ZMPSTE24, ZMYND10, ZNF10, ZNF112, ZNF132, ZNF174, ZNF18, ZNF213, ZNF24, ZNF250, ZNF257, ZNF260, ZNF271P, ZNF280C, ZNF286A, ZNF300, ZNF300P1, ZNF321P, ZNF324B, ZNF333, ZNF354C,
ZNF365, ZNF391, ZNF419, ZNF43, ZNF432, ZNF440, ZNF444, ZNF454, ZNF461, ZNF487, ZNF491, ZNF510, ZNF525, ZNF527, ZNF528, ZNF529, ZNF540, ZNF546, ZNF547, ZNF561, ZNF564, ZNF565, ZNF566, ZNF568, ZNF571,
ZNF573, ZNF579, ZNF582, ZNF584, ZNF585B, ZNF595, ZNF600, ZNF613, ZNF658, ZNF660, ZNF677, ZNF680, ZNF695, ZNF696, ZNF700, ZNF701, ZNF717, ZNF724, ZNF726, ZNF747, ZNF75A, ZNF76, ZNF763, ZNF77, ZNF774,
ZNF775, ZNF782, ZNF784, ZNF785, ZNF79, ZNF791, ZNF804A, ZNF81, ZNF813, ZNF829, ZNF833P, ZNF837, ZNF843, ZNF845, ZNF883, ZNHIT3, ZNRF2P1, ZP3, ZSCAN1, ZSCAN12P1, ZSCAN16, ZSCAN2, ZSCAN22, ZSWIM2, ZSWIM3
